regulation of proteasomal ubiquitin-dependent protein catabolic process
Rattus norvegicus, Gene Ontology annotations

Any process that modulates the frequency, rate or extent of the breakdown of a protein or peptide by hydrolysis of its peptide bonds, initiated by the covalent attachment of ubiquitin, and mediated by the proteasome.

Identifier: GO:0032434
Parent terms: is a regulation of proteasomal protein catabolic process; is a regulation of ubiquitin-dependent protein catabolic process
Regulates: regulates proteasome-mediated ubiquitin-dependent protein catabolic process
Child terms with annotated genes: negative regulation of proteasomal ubiquitin-dependent protein catabolic process (48); positive regulation of proteasomal ubiquitin-dependent protein catabolic process (80); regulation of SCF-dependent proteasomal ubiquitin-dependent protein catabolic process (10); regulation of anaphase-promoting complex-dependent catabolic process (3)
Aspect: biological process
Evidence codes: IBA biological aspect of ancestor; IEA electronic annotation; IMP mutant phenotype; ISO sequence orthology; ISS sequence or structural similarity

Genes annotated directly (12):
- Araf (A-Raf proto-oncogene, serine/threonine kinase): involved in, ISS; ISO
- Clec16a (C-type lectin domain containing 16A): involved in, ISO
- Commd1 (copper metabolism domain containing 1): involved in, ISO
- Dda1 (DET1 and DDB1 associated 1): involved in, IEA
- Desi1 (desumoylating isopeptidase 1): involved in, IBA; ISO
- Foxf2 (forkhead box F2): involved in, ISO
- Glmn (glomulin, FKBP associated protein): acts upstream of or within, ISO | involved in, IBA
- Gna12 (G protein subunit alpha 12): involved in, ISS; IEA; ISO
- Ube2k (ubiquitin-conjugating enzyme E2K): acts upstream of or within, ISO
- Ufl1 (Ufm1-specific ligase 1): acts upstream of or within, ISO
- Wnt10b (Wnt family member 10B): acts upstream of or within, ISO
- Zfp418 (zinc finger protein 418): involved in, IMP PMID:33249983; ISS; IEA; ISO

Genes annotated directly: involved in, IEA; ISO (4):
Rad23a, Rad23b, Ubqln4, Xpo1

Further genes annotated to more specific terms (121):
- Akt1 (AKT serine/threonine kinase 1)
- Atg7 (autophagy related 7)
- Aurka (aurora kinase A)
- Axin1 (axin 1)
- Axin2 (axin 2)
- Bag5 (BAG cochaperone 5)
- Bag6 (BAG cochaperone 6)
- Bbs7 (Bardet-Biedl syndrome 7)
- Camlg (calcium modulating ligand)
- Cbfa2t3 (CBFA2/RUNX1 partner transcriptional co-repressor 3)
- Cbx4 (chromobox 4)
- Ccar2 (cell cycle and apoptosis regulator 2)
- Ccdc6 (coiled-coil domain containing 6)
- Cdc20 (cell division cycle 20)
- Chfr (checkpoint with forkhead and ring finger domains)
- Clu (clusterin)
- Cop1 (COP1, E3 ubiquitin ligase)
- Csnk1a1 (casein kinase 1, alpha 1)
- Csnk1d (casein kinase 1, delta)
- Csnk1e (casein kinase 1, epsilon)
- Csnk2a1 (casein kinase 2 alpha 1)
- Csnk2a2 (casein kinase 2 alpha 2)
- Csnk2b (casein kinase 2 beta)
- Dab2 (DAB adaptor protein 2)
- Ddrgk1 (DDRGK domain containing 1)
- Det1 (DET1 partner of COP1 E3 ubiquitin ligase)
- Dnajb2 (DnaJ heat shock protein family (Hsp40) member B2)
- Dvl1 (dishevelled segment polarity protein 1)
- Eif3h (eukaryotic translation initiation factor 3, subunit H)
- Fbxo22 (F-box protein 22)
- Fbxo32 (F-box protein 32)
- Fbxw8 (F-box and WD repeat domain containing 8)
- Fhit (fragile histidine triad diadenosine triphosphatase)
- Fzr1 (fizzy and cell division cycle 20 related 1)
- Gabarap (GABA type A receptor-associated protein)
- Gba1 (glucosylceramidase beta 1)
- Gclc (glutamate-cysteine ligase, catalytic subunit)
- Gipc1 (GIPC PDZ domain containing family, member 1)
- Gsk3a (glycogen synthase kinase 3 alpha)
- Gsk3b (glycogen synthase kinase 3 beta)
- Hamp (hepcidin antimicrobial peptide)
- Hfe (homeostatic iron regulator)
- Hsp90ab1 (heat shock protein 90 alpha family class B member 1)
- Hspa1a (heat shock protein family A (Hsp70) member 1A)
- Hspa1b (heat shock protein family A (Hsp70) member 1B)
- Hspbp1 (HSPA (Hsp70) binding protein 1)
- Il33 (interleukin 33)
- Kat2a (lysine acetyltransferase 2A)
- Klhl40 (kelch-like family member 40)
- Lrrk2 (leucine-rich repeat kinase 2)
- Map1a (microtubule-associated protein 1A)
- Mapk8 (mitogen-activated protein kinase 8)
- Mapk9 (mitogen-activated protein kinase 9)
- Mdm2 (MDM2 proto-oncogene)
- Mtm1 (myotubularin 1)
- Mtor (mechanistic target of rapamycin kinase)
- N4bp1 (Nedd4 binding protein 1)
- Nkd2 (NKD inhibitor of WNT signaling pathway 2)
- Nop53 (NOP53 ribosome biogenesis factor)
- Nub1 (negative regulator of ubiquitin-like proteins 1)
- Ogt (O-linked N-acetylglucosamine (GlcNAc) transferase)
- Pabir1 (PP2A Aalpha (PPP2R1A) and B55A (PPP2R2A) interacting phosphatase regulator 1)
- Pabpn1l (PABPN1 like)
- Paqr3 (progestin and adipoQ receptor family member 3)
- Park7 (Parkinsonism associated deglycase)
- Pbk (PDZ binding kinase)
- Phf20l1 (PHD finger protein 20-like 1)
- Pias1 (protein inhibitor of activated STAT, 1)
- Plk1 (polo-like kinase 1)
- Plk2 (polo-like kinase 2)
- Plk3 (polo-like kinase 3)
- Prickle1 (prickle planar cell polarity protein 1)
- Prkn (parkin RBR E3 ubiquitin protein ligase)
- Psen1 (presenilin 1)
- Psen2 (presenilin 2)
- Psmd10 (proteasome 26S subunit, non-ATPase 10)
- Rack1 (receptor for activated C kinase 1)
- Rbx1 (ring-box 1)
- Rchy1 (ring finger and CHY zinc finger domain containing 1)
- Rgs19 (regulator of G-protein signaling 19)
- Rnf180 (ring finger protein 180)
- Rpl11 (ribosomal protein L11)
- Rybp (RING1 and YY1 binding protein)
- Senp1 (SUMO specific peptidase 1)
- Set (Set nuclear proto-oncogene)
- Setsip (SET like protein)
- Sh3rf2 (SH3 domain containing ring finger 2)
- Shh (sonic hedgehog signaling molecule)
- Sirt1 (sirtuin 1)
- Sirt2 (sirtuin 2)
- Sirt6 (sirtuin 6)
- Smarcc1 (SWI/SNF related BAF chromatin remodeling complex subunit C1)
- Socs5 (suppressor of cytokine signaling 5)
- Stk33 (serine/threonine kinase 33)
- Stub1 (STIP1 homology and U-box containing protein 1)
- Styx (serine/threonine/tyrosine interacting protein)
- Sumo1 (small ubiquitin-like modifier 1)
- Sumo2 (small ubiquitin-like modifier 2)
- Taf1 (TATA-box binding protein associated factor 1)
- Taf9 (TATA-box binding protein associated factor 9)
- Tf (transferrin)
- Tlk2 (tousled-like kinase 2)
- Tmem25 (transmembrane protein 25)
- Trib1 (tribbles pseudokinase 1)
- Trib2 (tribbles pseudokinase 2)
- Trib3 (tribbles pseudokinase 3)
- Trim39 (tripartite motif-containing 39)
- Ttc36 (tetratricopeptide repeat domain 36)
- Ube2v2 (ubiquitin conjugating enzyme E2 V2)
- Ubxn1 (UBX domain protein 1)
- Uchl5 (ubiquitin C-terminal hydrolase L5)
- Usp26 (ubiquitin specific peptidase 26)
- Usp38 (ubiquitin specific peptidase 38)
- Usp5 (ubiquitin specific peptidase 5)
- Usp7 (ubiquitin specific peptidase 7)
- Usp9x (ubiquitin specific peptidase 9, X-linked)
- Vcp (valosin-containing protein)
- Wac (WW domain containing adaptor with coiled-coil)
- Zer1 (zyg-11 related, cell cycle regulator)
- Zfand2a (zinc finger AN1-type containing 2A)
- Zyg11b (zyg-11 family member B, cell cycle regulator)
